Organism: Homo sapiens
Source: miEAA, NPInter mature

microRNAs (7):
hsa-miR-33a-3p, hsa-miR-500b-5p, hsa-miR-1197, hsa-miR-23c, hsa-miR-329-3p, hsa-miR-33b-3p, hsa-miR-362-5p

microRNA set: AC068039.4
